Organism: Homo sapiens
Source: Human Phenotype Ontology gene annotations

Genes with this phenotype in their diseases (2):
- RP2 (RP2 activator of ARL3 GTPase): retinitis pigmentosa 2 (OMIM:312600, 1/25)
- UNC119 (unc-119 lipid binding chaperone): cone-rod dystrophy 24 (OMIM:620342, 1/2)

Phenotype: Pericentral scotoma
A scotoma (area of diminished vision within the visual field) that surrounds the central fixation point.
Identifier: HP:0007761
Parent terms: is a Scotoma
